Organism: Homo sapiens
Source: Orphanet rare diseases and associated genes

Associated genes (1):
- KARS1 (lysyl-tRNA synthetase 1): disease-causing germline mutation(s), PMID:20920668

Disease: Autosomal recessive intermediate Charcot-Marie-Tooth disease type B
A rare subtype of autosomal recessive intermediate Charcot-Marie-Tooth (CMT) disease characterized by a CMT neuropathy associated with developmental delay, self-abusive behavior, dysmorphic features and vestibular Schwannoma. Motor nerve conduction velocities demonstrate features of both demyelinating and axonal pathology.
Identifier: ORPHA:254334
Parent terms: is a Autosomal recessive intermediate Charcot-Marie-Tooth disease
